auditory system disease
Homo sapiens, Rat Genome Database disease ontology annotations

A sensory system disease that is characterized by auditory dysfunction located in the auditory system.

Identifier: DOID:2742
Synonyms: ear and mastoid disease; ear disease; ear diseases; otological disease; otological diseases; otologic disease
Parent terms: is a sensory system disease; is a Otorhinolaryngologic Diseases
Child terms with annotated genes: tarsal-carpal coalition syndrome (1); tympanosclerosis (3); retrocochlear disease (54); inner ear disease (732); external ear disease (1); middle ear disease (148); Auriculocondylar Syndrome (4); Preauricular Tag, Isolated, Autosomal Dominant, 1 (25); Question Mark Ears, Isolated (1); Congenital Microtia (63); Primrose Syndrome (2); Hearing Disorders (964); Tympanic Membrane Perforation (5); Neuromuscular Oculoauditory Syndrome (2); Otitis (143); OTOFACIAL NEURODEVELOPMENTAL SYNDROME (1)
Further genes annotated only to more specific terms: 1191
Evidence codes: EXP inferred from experiment; ISS sequence or structural similarity

Genes annotated directly (2):
- FSCN2 (fascin actin-bundling protein 2, retinal): ISS from MouseDO
- SLC26A2 (solute carrier family 26 member 2): EXP from CTD PMID:18925670
